Organism: Homo sapiens
Source: CellMarker 2.0
Tissue: Brain
Condition: Glioblastoma

Marker genes (15):
- APP (amyloid beta precursor protein): experiment (PMID 33782623)
- AXL (AXL receptor tyrosine kinase): experiment (PMID 33782623)
- CD2 (CD2 molecule): experiment (PMID 33782623)
- CD5 (CD5 molecule): experiment (PMID 33782623)
- IL3RA (interleukin 3 receptor subunit alpha): experiment (PMID 33782623)
- LGMN (legumain): experiment (PMID 33782623)
- LILRA4 (leukocyte immunoglobulin like receptor A4): experiment (PMID 33782623)
- LILRB4 (leukocyte immunoglobulin like receptor B4): experiment (PMID 33782623)
- LTB (lymphotoxin beta): experiment (PMID 33782623)
- PPP1R14A (protein phosphatase 1 regulatory inhibitor subunit 14A): experiment (PMID 33782623)
- SELL (selectin L): experiment (PMID 33782623)
- SIGLEC6 (sialic acid binding Ig like lectin 6): experiment (PMID 33782623)
- SPIB (Spi-B transcription factor): experiment (PMID 33782623)
- TCF4 (transcription factor 4): experiment (PMID 33782623)
- UPK3A (uroplakin 3A): experiment (PMID 33782623)

Cell type: Pre-dendritic cell(pre-DC), Brain, Glioblastoma
Papers: Single-cell profiling of myeloid cells in glioblastoma across species and disease stage reveals macrophage competition and specialization. Nature neuroscience 2021 (PMID 33782623)
